Organism: Homo sapiens
Source: Enrichr library Rummagene transcription factors
Set type: gene sets mined from supplementary tables of open-access papers
Resource: https://rummagene.com/

Genes (338):
SMARCA2, SV2A, GPR158, SLCO4A1, PPP6C, PYROXD2, POLR3A, CLEC18C, ANKH, HOXB8, CNKSR3, SEZ6L2, S100A13, SULF2, TPPP3, RACK1, HAGHL, SLC17A9, HIVEP3, POLG2, PCDH10, ABCA2, HLA-DMA, CCDC85B, NID1,
MAGEC2, OAF, RFX5, SCCPDH, LHX1, CDH13, MDK, TMEM80, ARFGAP2, ERRFI1, SOX11, EYA1, GNAS, EFNA1, CKB, PCDH9, SNRPB2, RYR2, ZC4H2, TPD52L1, DLG4, CACNA2D1, RBMS3, RPS20, HRCT1,
NLGN2, NDRG4, NPAS2, REST, TSHZ2, CDH8, ST8SIA4, CMTM8, SPRY2, COL9A3, RPS23, RPL34, DIXDC1, HIP1, SOX10, C1RL, HOXC10, REEP6, ALDH1A3, PACSIN3, NR4A2, DNM1, RFX3, RGS16, ARMC5,
HOXD9, WWP2, SLITRK6, SHROOM4, CALHM2, IGFBP6, SOBP, JMY, TBL1X, AEBP1, DRG2, FIBP, NES, CDK18, NBR1, AZGP1, PHC2, CEP164, SOHLH2, TMEM59L, BCL3, CD96, S100A1, SNTB2, S100A16,
DPYSL5, GLDC, HMGCR, KIAA1217, SYT1, TBC1D4, ZMYM2, EIF2S3, CEMIP, EBF3, GTF2I, CCNT1, PAN2, HOXA6, CCNJL, PCBP4, MYO1E, CCDC169-SOHLH2, ITGA10, RPL3, FIP1L1, HDAC5, ATXN7L3B, RNF214, NDRG2,
FRY, ZNG1A, TNC, POC5, PRPF40B, ZNF513, SLITRK4, SIN3A, CRK, PXYLP1, ARHGAP12, ZNG1F, TSPAN12, RPL11, PRELID3B, SFMBT2, LYPLA2, PUS3, PROX1, TFAP2B, SH3PXD2A, VAMP8, GAS7, RPL7, TMEM229B,
SMAGP, ISY1, TAGLN3, UBE2F, NFKB1, LPAR3, FAM53C, FOSB, ZBTB44, SHISA2, TLE4, POU3F2, LIMCH1, ANK3, ZEB1, MFSD2B, FZD2, ELMO1, CLMN, ZNF136, NHSL1, FKBP10, EIF2S3B, GSK3B, CCDC149,
HLA-DMB, SERTAD4, NFATC2, ISY1-RAB43, PRKAR2B, BMP4, MMP16, KIAA0040, N4BP2, CLEC18B, PDGFRB, CTNNBIP1, ETV4, HTRA1, CSRP2, UBR1, PDCD4, HOXB2, POU2F1, RPL32, HOXB9, NOVA1, EIF3M, LRATD2, STRA6,
EML2, HAPLN1, KIF5C, MEOX2, BFSP1, ACACA, CCN6, ASPHD1, A4GALT, H2AC20, H1-3, DHRS3, PHF21A, ZNF32, WNK4, KRT14, TUBE1, WWTR1, CRBN, CDK10, SPRY4, HBP1, SPTBN2, ZCCHC24, NLGN4X,
FEZ1, BMERB1, AMOTL1, CLEC18A, SPON2, INPP5F, RPL23, ITGB8, SALL1, GRAMD1B, MLLT3, SLC35F1, RPS3, PCOLCE2, ALKBH8, ATP13A1, FGFR4, TNFRSF19, CLDN4, HOXB13, SYT11, GDNF, TM2D3, USP34, ANO1,
USP11, PRRT3, KAZALD1, AIM2, GALNT2, LOXL3, PYM1, LYZ, RCAN1, MLLT6, EXOSC5, MRC2, EMB, RORB, IL24, CLDND2, AMOT, HOXB5, CEP126, PPFIBP1, ICA1, CDC37L1, COQ8A, HOXB4, B3GNT7,
NHERF2, CAMLG, VGF, CADM1, PTN, ERBB3, CHSY1, PRRX1, MAF, ZNG1C, MEX3A, ZNF496, RPS24, DLK2, PLEKHB1, ZNG1B, TBL1Y, CPSF6, PRKAA1, SPSB3, NLGN4Y, AKAP10, ERO1B, ART3, PITPNC1,
METTL27, IGFBP4, PAX9, ANTKMT, CHRDL1, ERBB2, PDE4A, SOX5, TRPM3, ZNG1E, TFAP2C, PIERCE1, PRRT2, SUFU, SOX2, DBP, EMP2, MAML3, YPEL2, RXRG, CAVIN1, ATP5MC2, SP1, LAMA4, IGF2BP3,
IGF2BP1, GTSF1, ATG16L2, AIF1L, ZMYND8, ARHGEF2, STK11IP, PDE3A, PPARG, TRIM62, ZNF385A, HOXA10, MAML2

Gene set: PMC9314667-Table 1.xlsx-Regulons-TFAP2B TFAP2B
Study: PMC9314667
